PMC7000332-main.nxml--ABL1 ABL1
Homo sapiens, Enrichr library Rummagene kinases

Study: PMC7000332
Set type: gene sets mined from supplementary tables of open-access papers
Resource: https://rummagene.com/

Genes (31):
AXIN1, CTNNB1, PTCH1, PDGFRA, NF2, TSHR, SMAD3, XRCC3, E2F1, MDM2, ESR2, JUN, CCND1, CDK12, NTRK1, BRAF, MSH2, GID4, SPOP, CHEK1, SDHC, FGFR3, IKZF1, ERBB4, POLD1,
FBXW7, ARAF, TGFBR2, RARA, GRP, LCK
